Organism: Homo sapiens
Source: Enrichr library ARCHS4 Kinases Coexp
Set type: genes whose expression correlates most with the named gene across public RNA-seq samples
Resource: http://amp.pharm.mssm.edu/archs4

Genes (299):
ABCB10 ABCB10P4 ABCC4 AC073850.6 ACAP2 ACTR2 ACTR3 ADAMTSL4 ADAP2 ADCY7 ADORA3 AFF1 AGFG1 AHCTF1 AHSP AKAP13 ALAS2 ALDH1A2 ANK1 ANO6 APBB1IP ARHGAP31 ARHGEF2 ASAH1 ASXL2
ATP11B ATP13A3 BACH1 BIRC6 BIVM-ERCC5 BLTP2 BLVRB BTK C1QB C1QC C3AR1 CAB39 CCL13 CCR1 CD163 CD4 CD68 CD84 CHST11 CHST15 CLEC7A CMKLR1 CNOT1 CPED1 CPOX
CR1L CREG1 CSF1R CTSB CTSS CYBB CYFIP1 DDX17 DENND3 DIAPH1 DLEU7 DMXL1 DMXL2 DNAJC13 DNM2 DOCK10 DOCK11 DOCK2 DOCK4 DOCK8 DPYD DTX3L DYRK1A EFCAB14 EHBP1L1
EIF2AK1 ELK4 EMILIN2 EP300 EPB41 EPB42 EPS15 ERAP1 ERBIN ERMAP FAM117A FAM78A FBXO7 FCER1G FCGR1A FCGR1BP FCGR2B FCGR2C FECH FERMT3 FGL2 FKBP15 FLI1 FPR3 GAB1
GAB2 GATA1 GBGT1 GLUL GNA13 GNS GTPBP2 GYPA GYPC HBBP1 HBD HBG2 HEMGN HERC1 HK1 IFI30 IGF2R IKZF1 IL13RA1 IL17RA INPP5D IQGAP1 IRAK3 ITGA4 ITGAM
ITPR2 ITSN2 JAK2 KCNH2 KCTD12 KDM3B KDM7A KEL KHNYN KLF13 KLF3 LAPTM5 LCP1 LDB1 LHFPL2 LIMS1 LMO2 LNPEP LPCAT2 LPIN2 LRBA LRRC37A15P LYL1 LYN LYST
MACF1 MAN2A2 MAN2B1 MAP3K1 MAP3K5 MAPK1 MARCHF8 MARF1 MBNL1 MED12 MED13 MED13L MERTK MFSD1 MOB3C MPEG1 MPP1 MS4A4A MS4A6A MS4A7 MSN MTPN MYB MYO9B NCKAP1L
NCOA4 NFE2 NIPBL NLRC4 NPL NR2C2 NRIP1 NRROS NUFIP2 NUP153 OGFRL1 OSBP2 OSBPL3 OSBPL8 PARP14 PARP4 PDCD6IP PDS5A PICALM PIK3AP1 PIK3CB PIK3CG PIKFYVE PIM1 PLCB2
PLEK PLEKHA2 PLEKHO2 PLXDC2 PLXNC1 PPM1F PRAME PRKCB PSTPIP2 PTBP3 PTGS1 PTPRJ RAB3IL1 RANBP2 RAP1A RAPGEF2 RCOR1 RHAG RNF169 RP11-488L18.4 RPS6KA1 RREB1 RUNX1 SAMSN1 SETX
SGMS1 SH2B3 SIGLEC9 SLC12A6 SLC25A37 SLC30A1 SLC36A1 SLC6A6 SLCO2B1 SLK SMCHD1 SMG1 SMG1P2 SP1 SP3 SPG11 SPN SPTA1 SPTB SPTLC2 SSH2 STAT5A STOM STRN STX7
STXBP5 SYK TBXAS1 TEP1 TFEC TFRC TGOLN2 TLN1 TLR1 TLR2 TLR4 TLR8 TMEM164 TMIGD3 TMPPE TNFSF13 TPP1 TRAK2 TRANK1 TRAPPC10 TREM2 TRIM10 TRIM38 TRIP12 TRPM2
TSPO2 UBAC1 UBASH3B UBR4 UGGT1 UHMK1 USP12 USP15 USP24 VPS13B VPS13C VPS13D VSIG4 WAPL WASHC4 WDFY4 WDR26 WDR81 WIPF1 WNK1 XK XPO7 ZNRF2 ZZEF1

Gene set: BMP2K human kinase ARCHS4 coexpression
